MIr-130B-3P
Homo sapiens, Enrichr library Enrichr Users Contributed Lists 2020

Set type: gene lists contributed by users
Resource: https://maayanlab.cloud/Enrichr

Genes (1434):
AAK1, ABCA1, ABCB7, ABCC5, ABCF2, ABCF2-H2BK1, ABCG1, ABHD3, ABI2, ABI3, ABL2, ABLIM1, ACADSB, ACBD3, ACBD5, ACOX1, ACSL1, ACSL4, ACVR1, ACVR1C, ACVR2A, ADAM12, ADAM22, ADAM23, ADAMTS15,
ADAMTS18, ADAMTS19, ADAMTS2, ADAMTS5, ADARB1, ADCY1, ADCY2, ADCYAP1, ADCYAP1R1, ADD2, AFF1, AFG3L2, AGAP1, AGFG1, AGL, AGO1, AGO4, AGPS, AGRN, AGTPBP1, AHCYL2, AHDC1, AHR, AHRR, AJUBA,
AK4, AK4P3, AKAP1, AKAP10, AKAP7, ALDH3A2, ALPK3, ALX4, AMER1, AMMECR1, AMOT, AMOTL1, AMPD3, ANGEL2, ANKFY1, ANKIB1, ANKRD12, ANKRD28, ANKRD33B, ANKRD44, ANKRD50, ANKRD52, ANO3, AP1G1, APAF1,
APCDD1, APPL1, ARAP2, ARF4, ARFGAP1, ARFGEF1, ARFIP1, ARHGAP1, ARHGAP12, ARHGAP21, ARHGAP26, ARHGAP31, ARHGAP42, ARHGEF12, ARHGEF17, ARHGEF4, ARHGEF6, ARID1A, ARID4B, ARK2C, ARL6IP1, ARL8B, ARPP19, ARRDC3, ARX,
ASAP1, ASPH, ASPNAT, ASTN1, ASXL2, ASXL3, ATF6, ATF7IP2, ATG12, ATG14, ATG16L1, ATG2B, ATG9A, ATP11A, ATP13A3, ATP1B4, ATP2A2, ATP2B1, ATP2B2, ATP6V0D1, ATP6V1B2, ATP8A1, ATRN, ATRX, ATXN1,
ATXN3, B4GALT5, B4GALT6, BACE1, BACH2, BAG3, BAHD1, BAK1, BAZ2A, BBX, BCAP29, BCAS1, BCAT1, BCL11A, BCL2, BCL2L11, BCL2L13, BCL9L, BDH1, BHLHE41, BIRC6, BLCAP, BMF, BMPR1B, BMPR2,
BPTF, BRAF, BRD3, BRWD1, BRWD3, BSN, BTAF1, BTBD10, BTBD3, BTBD7, BTF3L4, BTG1, BUB1B-PAK6, C1GALT1, C2CD5, C8orf44-SGK3, CACNA1E, CACNB2, CACNB4, CACUL1, CADM1, CADM2, CALM2, CAMK2D, CAMK4,
CAMSAP2, CAMTA1, CANX, CAPRIN1, CAPRIN2, CASD1, CAST, CBFB, CBLB, CBX5, CBX6, CCDC126, CCDC141, CCDC85A, CCDC88A, CCDC93, CCKBR, CCNA2, CCNY, CCP110, CCSER2, CD151, CD28, CD2AP, CD36,
CD69, CDC14A, CDC42EP3, CDH20, CDK19, CDK5R1, CDON, CDS1, CDS2, CDV3, CELSR1, CENPO, CEP104, CEP120, CEP135, CEP170, CEP41, CFL2, CFLAR, CHD9, CHIC1, CHMP3, CHMP4B, CHMP4BP1, CHRM2,
CHRNA5, CHRNB2, CHRNE, CHST1, CHST11, CHST15, CHUK, CLCN3, CLCN5, CLDN1, CLN8, CLOCK, CLSTN3, CLTC, CMKLR1, CMPK1, CMPK2, CMYA5, CNOT4, CNOT7, CNR1, CNTN2, CNTN4, COL19A1, COL2A1,
COL4A1, CORO2A, COX5B, CPD, CPEB1, CPEB2, CPSF6, CREB1, CREBRF, CREG2, CRIM1, CRTC1, CRY1, CSF1, CSMD1, CSNK1D, CSNK1G1, CSPG4, CSRNP3, CTDSPL, CTPS2, CUL5, CXCL12, CXXC4, CYLD,
DAAM1, DCAF10, DCAF17, DCAF7, DCAF8, DCBLD2, DCLK1, DCLRE1C, DCP2, DCUN1D3, DCUN1D4, DCX, DDAH1, DDX3X, DDX51, DDX6, DEDD, DEF8, DENND1A, DENND1B, DENND4A, DENND4C, DGKB, DGKE, DGKG,
DICER1, DIP2A, DIP2C, DIRAS2, DLC1, DLG1, DLL1, DLL4, DMTN, DNAJC18, DNAJC24, DNAJC3, DNAJC5, DNAL1, DNM2, DNM3, DNMT1, DOCK3, DOCK6, DOK7, DPF3, DPH2, DPH3, DPH3P1, DPP3,
DPYSL2, DSEL, DSG2, DST, DSTYK, DTD1, DTNA, DTX4, DUSP8, DUT, DYNLL2, DYRK1A, E2F2, E2F3, E2F7, EDA, EDEM1, EDN1, EDNRA, EFNB2, EFR3A, EGLN3, EIF4E2, EIF4E3, EIF5,
EIF5A2, ELAVL2, ELAVL4, ELF5, ELK3, ELK4, ELL2, ELMO1, ELOVL2, EMB, EMC1, EMX2, ENAH, ENDOD1, ENPP4, ENPP5, EOGT, EP400, EPC1, EPC2, EPDR1, EPG5, EPHA4, EPHB4, EPM2AIP1,
EPN2, EPS15, ERC1, EREG, ERRFI1, ESRRG, ESYT2, ETNK1, ETS1, ETV5, EVI5, EXOC5, EXOG, EXTL1, EYA1, EYA3, EZH1, FAM107B, FAM111A, FAM117B, FAM120B, FAM13A, FAM169A, FAM20B, FAM219B,
FAM227A, FAM43A, FAM53B, FAM81A, FASTK, FAT2, FAXC, FBN1, FBXL19, FBXO11, FBXO28, FBXO48, FBXW5, FGGY, FIBIN, FKBP9, FLOT2, FLT1, FMR1, FNBP4, FNDC4, FOSB, FOXF2, FREM2, FRMD6,
FRS2, FRZB, FSD1L, FSTL5, FUBP1, FUT2, FUT2BP, FUT9, FYN, FZD3, FZD4, FZD6, G3BP2, GABARAPL1, GABARAPL3, GABPB2, GABRA1, GABRR1, GADD45A, GALNS, GALNT16, GALNT2, GALNT4, GAP43, GCA,
GCNT1, GDA, GDF6, GJA1, GK5, GLB1L2, GLIPR2, GLRX5, GMFB, GMNC, GNAO1, GNL3L, GNPNAT1, GNS, GOLT1B, GOT2, GPATCH8, GPCPD1, GPD1, GPR137C, GPR158, GPR174, GPR65, GPRC5A, GPRC5B,
GPT2, GRB10, GRHL1, GRIK3, GRIN3A, GRM1, GRM6, GRM7, GSAP, GSE1, GUCY1A2, GXYLT1, GYS1, HABP4, HADHA, HADHB, HAS3, HBP1, HBS1L, HCN1, HECW2, HEG1, HES2, HHIP, HIF1A,
HIP1, HIPK3, HIVEP2, HLF, HMGB3, HNMT, HOOK3, HOXA3, HOXA5, HOXB3, HOXC8, HS3ST5, HSF5, HTT, ICMT, IER3IP1, IFITM10, IFNLR1, IFT54, IGF1, IGF2BP1, IGSF3, IKZF1, IKZF3, IKZF4,
IL17RA, IL17RB, IL18BP, IL6ST, ILDR2, IMPDH1, INHBB, INO80, INO80D, INSIG1, IPCEF1, IPMK, IPO5, IPO8, IPO9, IQSEC1, IQSEC3, IRF1, ITGA11, ITGA4, ITGA5, ITIH5, ITK, ITPK1, ITPKB,
ITPR1, ITPR2, ITPRIPL2, ITSN1, JAKMIP1, JAKMIP3, JAM2, JARID2, JMY, JPH3, JTB, KAT7, KBTBD11, KBTBD2, KBTBD8, KCNA1, KCNA2, KCNA4, KCNAB1, KCNC2, KCNH1, KCNJ10, KCTD10, KCTD7, KDM2A,
KDM5A, KIF14, KIF1B, KIF5C, KIT, KLF11, KLF13, KLF4, KLF6, KLHDC7A, KLHDC8A, KLHL15, KLHL18, KLHL20, KLHL28, KLHL42, KMT2A, KMT2C, KRAS, LARP4, LBR, LCLAT1, LCOR, LCORL, LDLR,
LDLRAD4, LEP, LEPROT, LGALS8, LGALSL, LHCGR, LIFR, LIMD1, LIMD2, LIN28A, LIPA, LIPG, LIX1, LMBR1, LMTK2, LNPEP, LONRF1, LONRF2, LPGAT1, LPIN1, LPIN2, LPP, LRAT, LRCH1, LRIG1,
LRP12, LRP2, LRP2BP, LRP4, LRP6, LRP8, LRRC3, LRRC4, LRRC41, LRRC58, LRRTM2, LTBP1, LUC7L, LUZP1, LYN, LYNX1, LYNX1-SLURP2, LYPD6B, M6PR, MACC1, MAF, MAFB, MAGI1, MAGI2, MAL2,
MAML1, MAML3, MAP2K1, MAP3K1, MAP3K12, MAP3K14, MAP3K2, MAP3K7, MAP3K9, MAP4, MAP7, MAP9, MAPK1, MAPK10, MAPK8, MAPK9, MAPRE3, MASTL, MAT2B, MB21D2, MBNL1, MBNL3, MBTPS2, MCF2L, MCPH1,
MCTP1, MDFIC, MDGA2, MDM4, MECP2, MED12L, MED15, MED17, MEGF10, MEMO1, MEOX2, MET, MEX3D, MFAP3L, MFSD6, MGAT4A, MICAL2, MID1IP1, MIER1, MIER3, MIMS1, MITF, MLC1, MLEC, MLLT10,
MLLT6, MLPH, MLXIP, MME, MMGT1, MMP15, MNT, MOB1B, MOB3B, MON2, MPHOSPH9, MPPED2, MPRIP, MRAS, MREG, MRPS25, MSI2, MTCL3, MTF1, MTMR1, MTMR12, MTMR3, MTMR4, MTPN, MXD1,
MYADM, MYB, MYBL1, MYCL, MYCLP1, MYH14, MYLK4, MYO5A, MYO5B, MYO9A, MYT1, MYT1L, N4BP1, N4BP2L2, N4BP3, NAA15, NAA30, NAA40, NAA50, NACC2, NANOS1, NAP1L1, NAP1L3, NAPB, NAPG,
NAV1, NBEA, NCEH1, NCKAP5, NCOA1, NCS1, NDE1, NDEL1, NEBL, NEDD4L, NEGR1, NEK9, NEO1, NEURL1B, NEUROD1, NEUROG1, NF1, NFATC2, NFE2L1, NFIA, NFIB, NFIC, NFYA, NFYC, NHLH2,
NIN, NIPA1, NIPAL2, NKD1, NLK, NLN, NME7, NOL4, NOX4, NPAT, NPEPL1, NPTN, NPTX1, NPY2R, NR2C2AP, NR6A1, NRARP, NRAS, NRBF2, NRG4, NRP1, NRP2, NRSN1, NSD1, NT5DC3,
NTRK2, NUCKS1, NUDT10, NUDT11, NUMA1, NUMB, NUP133, NUS1, NXPE3, NXT2, NYAP1, OGDH, ONECUT2, OPA1, OSBP, OSBPL11, OSBPL6, OTUD4, OTX2, OXSR1, P2RY13, P2RY2, PABPC4L, PAFAH1B1, PAFAH1B2,
PAK2, PAK6, PAN3, PANK3, PAPPA, PAQR8, PARM1, PARVA, PCDH15, PCDH19, PCDH7, PCGF5, PCSK5, PCSK9, PDCD1LG2, PDE10A, PDE1A, PDE1C, PDE4B, PDGFRA, PDIK1L, PDK1, PDK4, PDPK1, PDPK2P,
PDXK, PELI1, PELI2, PEX5L, PFAS, PFKFB3, PFN2, PGAP1, PGM2L1, PGM3, PGM5, PHACTR2, PHC3, PHF12, PHF20, PHF3, PIGA, PIGK, PIGM, PIK3CB, PIK3IP1, PITPNB, PITPNM2, PITPNM3, PKD2,
PKIB, PKNOX1, PLAA, PLAG1, PLCB1, PLEKHA2, PLEKHA5, PLIN3, PMEPA1, PNPLA1, POC1B-GALNT4, POFUT1, POGZ, POLA1, POLDIP3, POMT2, POU2F1, POU3F2, POU4F1, POU6F1, PPARG, PPARGC1A, PPHLN1, PPIG, PPM1F,
PPP1R10, PPP1R15B, PPP1R9A, PPP2R1B, PPP2R2A, PPP2R3A, PPP2R5E, PPP6R1, PPP6R3, PRDM1, PRDM15, PRDM16, PRICKLE2, PRKAA1, PRKAA2, PRKCA, PRKCE, PRKD3, PRKG1, PRKG2, PRLR, PRNP, PRPF4, PRR11, PRR14L,
PRR15, PRR5L, PRRC1, PRRG1, PRUNE2, PSAP, PSD, PTBP3, PTEN, PTER, PTGDR, PTGES3, PTGFR, PTGFRN, PTP4A1, PTPN1, PTPN11, PTPN14, PTPN2, PTPRB, PTPRF, PTPRG, PTPRM, PTPRT, PUF60,
PUM2, PWWP2A, PXDN, PXK, QSER1, R3HDM1, RAB10, RAB11FIP1, RAB11FIP4, RAB12, RAB14, RAB1B, RAB1C, RAB23, RAB27B, RAB28, RAB2B, RAB30, RAB34, RAB5A, RAB5B, RAB6A, RAB6B, RAB6C, RAB6D,
RAB9B, RABEPK, RAD23B, RAD51B, RAG1, RAI2, RALA, RALBP1, RALGAPA2, RALGPS2, RAP2A, RAP2B, RAP2C, RAPGEF4, RARB, RASD1, RASGEF1A, RASGRF2, RASGRP1, RASL12, RASSF2, RASSF4, RASSF8, RB1CC1, RBBP5,
RBBP8, RBFOX2, RBM33, RBM43, RBMS3, RC3H1, RC3H2, RCC2, RCOR1, REPS2, RFWD3, RFX3, RFX5, RFX7, RGMA, RGS7BP, RGS8, RIC3, RICTOR, RLIM, RMND5A, RNF103-CHMP3, RNF145, RNF152, RNF2,
RNF216, RNF38, RNF41, RNF44, RNPEPL1, ROBO1, ROBO2, ROCK1, RORB, RPA2, RPGRIP1L, RPRD2, RPS24, RPS6KA5, RPS6KB1, RRAGD, RRM2B, RSF1, RTCA, RTKN, RTN1, RTN3, RTN4, RUNX1T1, RUNX2,
RUNX3, RXFP2, RXRA, RYBP, RYR2, S1PR1, SACM1L, SALL3, SAMD8, SAP18, SAR1A, SASH1, SAXO6, SBNO1, SCAF11, SCAI, SCARA5, SCML4, SCN3A, SCN4B, SCN8A, SCN9A, SCRT1, SDC4, SEC16A,
SEL1L3, SEMA3A, SEMA5A, SERBP1, SERPINE1, SERTAD2, SESTD1, SETD7, SETDB2, SF3B1, SFMBT1, SFXN1, SGCB, SGK3, SGMS1, SGPP1, SGTB, SH3BGRL2, SH3BP2, SH3BP5, SH3D19, SH3PXD2A, SHE, SHISA9, SIK1,
SIK3, SIRT7, SIX4, SKIDA1, SLAIN1, SLC10A7, SLC12A7, SLC13A3, SLC16A6, SLC19A1, SLC1A1, SLC1A2, SLC1A4, SLC24A2, SLC25A25, SLC25A32, SLC25A44, SLC25A46, SLC25A53, SLC26A4, SLC2A1, SLC30A4, SLC30A7, SLC34A2, SLC35A3,
SLC35D1, SLC35F1, SLC35F3, SLC35G1, SLC38A2, SLC39A10, SLC39A3, SLC44A1, SLC4A7, SLC4A8, SLC5A3, SLC5A7, SLC6A2, SLC7A11, SLC7A14, SLC7A2, SLC8A1, SLC9A6, SLMAP, SMAD2, SMAD5, SMAP1, SMARCD2, SMCR8, SMG1,
SMIM12, SMOC1, SMOC2, SMURF2, SMYD1, SNAP25, SNAP91, SNAPIN, SNIP1, SNPH, SNX2, SNX27, SNX30, SNX5, SOCS2, SOCS5, SOCS6, SOCS7, SORBS1, SORT1, SOS1, SOS2, SOX21, SOX5, SOX6,
SOX9, SP1, SPATA2, SPEN, SPHK2, SPIN1, SPIRE1, SPOCK1, SPOCK2, SPOPL, SPRED1, SPRED2, SPRN, SPRY4, SPTB, SPTY2D1, SRD5A3, SRPK2, SRRM4, SRSF11, SRSF2, SRSF3, SRSF7, SS18L1, SSR1,
SSTR5, ST18, ST6GAL1, ST8SIA1, ST8SIA2, ST8SIA3, ST8SIA5, STARD13, STC1, STIM2, STK33, STK35, STK38L, STK4, STON2, STOX2, STX11, STX16, STX6, STX7, STXBP1, STXBP4, STXBP5, STXBP6, SUB1,
SULF1, SUMO2, SUN2, SUV39H1, SV2B, SYBU, SYDE1, SYNCRIP, SYNJ1, SYNM, SYT15, SYT15B, SYT2, SYT4, SZRD1, TACC1, TADA2A, TAF4B, TAL1, TANC2, TAOK1, TARDBP, TBC1D12, TBC1D5, TBC1D8,
TBCEL, TBL1XR1, TBP, TBPL1, TCEA1, TCF4, TEAD1, TECPR2, TESK2, TET3, TFCP2L1, TFRC, TGFA, TGFB2, TGFBR1, TGFBR2, TGIF2, THOP1, THSD7A, TIA1, TIMP2, TLE4, TM9SF3, TMCC1, TMCC3,
TMED5, TMEM123, TMEM128, TMEM151B, TMEM154, TMEM167B, TMEM170B, TMEM178B, TMEM236, TMEM50B, TMEM63B, TMEM87A, TMEM87B, TMEM9B, TMF1, TMOD1, TMOD2, TMPO, TMTC1, TNF, TNFRSF1B, TNPO1, TNPO3, TNRC6A, TNRC6B,
TNRC6C, TNS1, TOB2, TOM1L2, TOMM40L, TOP2A, TOR1AIP2, TPP1, TPPP, TRAK1, TRAK2, TRIM2, TRIM3, TRIM37, TRIM45, TRIM67, TRPS1, TSC1, TSC22D1, TSPAN18, TSPAN2, TSPYL2, TTL, TTPAL, TTYH3,
TULP4, TWF1, TXLNA, TXLNG, TXNIP, U2SURP, UBA3, UBAP2L, UBASH3B, UBC, UBE2D1, UBE2D3, UBE2G2, UBE2W, UBE3B, UBE4A, UBE4B, UBN2, UBOX5, UBQLN1, UBR7, UBXN2B, UBXN7, UCP3, UGCG,
UGGT1, ULK2, ULK3, UNC119B, UNC13A, UNC5C, UPK1B, USP32, USP33, USP37, USP47, USP48, USP6, USP7, USP8, UTS2B, UVSSA, VAMP5, VANGL1, VAPB, VCF1, VHL, VOPP1, VPS37A, VPS37B,
VPS41, VRK1, VSIG10, VSX2, WASL, WBP4, WDFY3, WDFY4, WDR1, WDR47, WDR82, WEE1, WNK1, WNT1, WNT2B, WNT5A, WTAP, XPNPEP3, XRCC2, XTBD1, XXYLT1, YIPF5, YPEL3, YTHDF2, YWHAB,
ZBTB18, ZBTB24, ZBTB4, ZBTB40, ZBTB41, ZBTB43, ZBTB44, ZBTB7A, ZBTB7B, ZBTB8A, ZC3H12C, ZC3H4, ZC3H6, ZC3HAV1L, ZCCHC14, ZCCHC24, ZCCHC8, ZDHHC15, ZEB1, ZEB2, ZFAND5, ZFC3H1, ZFP36L2, ZFP91, ZFP92,
ZFPM2, ZFYVE26, ZMAT3, ZMYM2, ZNFX1, ZNRF1, ZNRF3, ZXDA, ZXDB
